Relations of Homo sapiens ZNF451 in MSigDB transcription factor motif sets, through Pathway Commons

ZNF451 has its expression controlled by AHR; SP1.